Organism: Homo sapiens
Source: ChEA3 tissue library, heart
Content: genes co-expressed with the factor in samples of this tissue

Co-expressed genes (300):
TFPI2, GPR87, ATP12A, SLC6A15, NODAL, TMEM92, NKAIN4, CENPW, CMTM7, MC5R, EME1, RPS19, DMRT1, RPS2P7, B3GNT4, FOXP3, PRAC1, SLC19A1, RSPH9, CLDN10, DMRTA2, CIMIP2A, FOXQ1, MED15P9, RPS14,
MAGEA3, SNRPF, RP11-758I14.3, RPL10AP6, AC009245.3, RP1-296G17.3, SDR16C5, RP11-179A10.2, FSCN3, GSTA3, NEUROD1, CRH, HOXA13, CCDC74BP1, RPL23AP31, DMRT3, PABPC3, RPS28, DOC2A, S100Z, RSPO2, EMX1, RP11-312J18.5, ARG2, PITX1,
RP11-290O12.1, RNASEK-C17orf49, SH2D7, RPL31P11, RP11-356M20.2, CAPN12, RP11-341N2.5, RPL36A, RPL23AP61, TTC22, GRIN3B, RPL23AP38, GS1-393G12.13, CTD-2192J16.22, PROSER2, RAD9A, APOC1P1, PHLDA2, DEGS2, HPCA, SYCE1L, NACA4P, RPS27A, RPS26, RPL23AP57,
EIF5AL1, CLUL1, RPS23, ATP6V1C2, MTATP8P1, RP11-468E2.2, SNX6P1, GPR83, RPL37A, PCMTD1P7, TFAP2A, P2RY11, POU5F1B, MMACHC, GATC, RPS3, PSMC1P10, RP11-350G24.2, SNX22, GPR37L1, GTF2IRD1P1, HOXD13, RPLP1, CATSPERH, CXCL14,
KCNK12, TXNDC17, CALY, RPL12P13, ERN2, DLX5, NOG, TMEM229A, SLC30A8, CABP7, CST4, NAP1L1P3, LRRC75A, KMO, S100A14, CNTD1, TRMT112, PKIB, TBCA, DDTL, SNRPB2, B3GAT2, HMGB1P5, GS1-309P15.4, UNC93A,
PTRHD1, RP5-928E24.4, CTB-96E2.2, LYPD4, KLLN, RPL31P63, PFDN4, BRF2, RPA3, MNX1, DEFA6, ST13P12, TMEM200B, ARID3A, CLDN22, DLX6, WNT16, RAD51, ZBED2, RPL38, CENATAC, AP000568.2, LDLRAD2, RNF39, RPS6P22,
SST, RPS2P55, AGBL5, HPGD, NEUROD2, RPL41, CORO2A, C1orf56, EIF2S2P3, P2RX5-TAX1BP3, FGF20, PDZD7, KCNH5, GCC1, CLEC1B, PCDHA12, RPL34, DLX4, RP1-292B18.1, PCDHA1, KLRG2, BLOC1S4, RPL31, AC012354.8, SC22CB-1E7.1,
HMGN1P38, RPL17-C18orf32, TMA16, PRSS16, RP11-38O23.4, RPL37, GPR62, CCDC152, EGFL6, OTX2, XAGE2, GGACT, XKR6, RPL18AP16, NSUN5, CASKIN1, OCIAD2, NSUN5P2, SPINT2, FIMP1, NUCKS1P1, RPS6P12, RPL27A, RP11-112J1.1, GATA3,
TPM4P1, JPT1, SNRPD1, RPSAP48, FGF23, DLX3, LIMD2, AJAP1, CNFN, CAMLG, AC133965.1, RPL36, BCL11B, DPPA3, SELENOH, NUDT17, EGFL8, PDGFA, HS3ST3A1, SNRPG, RPL35A, PRICKLE4, RIMS2, GDF3, EPSTI1,
RP11-529J17.3, NECTIN4, TNFSF15, BEX5, ECEL1P2, RUMY4, XCL1, TNIP3, CGB2, RP11-1267H10.2, FOXJ1, RPL21P134, SCML2P1, EEF1A1P25, RP11-561B11.2, PCDHA5, DPP10, ARL4D, PCMTD1P2, RP11-315D16.2, RPL23AP46, SERP1, MIS18A, POLR2E, ANO7,
TVP23A, RP11-804M7.1, GPR37, CTSE, RASGEF1A, AC005795.1, FAM133DP, PLD4, ABT1, RP11-329N22.2, SUPT3H, NLRP8, GLCCI1, AC009502.1, UBA52, H3-5, ZIC2, DAQB-143M3.10, PAICSP7, RP11-367E12.4, RPS21, HOXD11, OR7E35P, EPCAM, SUMO2,
OXGR1, RP1-190J20.2, RPSAP4, MARVELD2, PNRC2P1, KCNMB4, TFAP2C, TOMM20L, TRIM59, PTCD1, KCNH8, AL928654.7, RPL22L1, TREH, PCDH11Y, DMRTA1, GABRG2, CNIH4, SRSF12, RP3-445O10.1, SYCP3, ZNF428, APOC1, PAGE4, ZNF736P9Y

Transcription factor: PHOX2A (paired like homeobox 2A)
